Transcription factor: grh (grainy head) (part 1 of 2)
Species: Drosophila melanogaster
Database: UniBind robust binding sites
Method: ChIP-seq peaks with a well-placed motif match, within 500 bases of a transcription start site

Genes with a site, most supported first (3111):
al, INE-1{}4982, dpy, CG9121, Dyrk2, CG34007, Lpin, ced-6, lncRNA:CR44764, Vdup1, Tet, Awh, Doc1, lncRNA:CR46451, rols, eyg, CG17032, wnd, Hr78, asRNA:CR43933, lncRNA:CR45559, Alh, sas, asRNA:CR45909, pyd,
Cad86C, E5, Ude, fd96Cb, Cad96Ca, E(spl)m7-HLH, Ser, sdk, Miga, CG17167, papi, sob, capu, mid, Lam, eya, Mnn1, pes, asRNA:CR44996, IP3K1, CG7296, CG15269, esg, tup, INE-1{}3953,
brat, CG10237, sick, CG9331, bero, lncRNA:CR44993, INE-1{}2262, Ugt50B3, Spn42Da, pk, Coop, asRNA:CR43723, Optix, kermit, lncRNA:CR44295, Jra, en, eEF1alpha1, snoRNA:Me28S-A1322, otk, lncRNA:CR46336, lncRNA:CR44339, Prosap, Sox15, scb,
CG30089, Poxn, Lis-1, CG15083, CG11200, Fili, Gp150, CG3788, CG4324, Rsph4a, Gpat4, bs, Pdk1, CG13895, tfc, CG13917, Egfrap, CG42747, vvl, CG14830, Doc3, lncRNA:CR32111, nebu, bbg, CG13064,
Cad74A, in, Toll-9, skd, siz, TfAP-2, mtd, Dfd, sgll, puc, grn, Pif1B, Pif1A, snoRNA:Me18S-G1358a, CG8312, Tpc1, sea, l(3)neo38, mfas, CG7966, ems, Nagk, pnr, Ubx, cher,
Vha100-2, FBgn0264751, FBgn0264816, Delta, FB{}4816, lbe, Pex11c, Pisd, Atg6, CG31098, CG10550, Pcd, Gnpnat, Rsod, CG9698, CG31524, CG1607, Actn, usp, CG4313, ec, Dok, CG17754, CG2247, CG1703,
NFAT, Prp16, Rhp, r, Bx, Mnr, CG3625, CG9663, Rtnl1, rau, RapGAP1, CG7102, Pvr, CG14275, CG7778, SoxN, obst-B, CG7294, Samuel, atilla, elB, lncRNA:CR44733, noc, CG15282, yellow-c,
CG10211, Max{}5289, lncRNA:CR44146, INE-1{}4067, lncRNA:CR44918, Cht10, lncRNA:CR43904, Dscam1, ACC, Acsl, CG44286, CG8026, unpg, asRNA:CR45134, CG30015, Mvk, CG33672, Mdr49, L, Kank, aPKC, ckn, CG8306, CG6421, CG6805,
CG10936, Sema1b, HPS4, ACOX1, lolal, imd, Dp1, sano, CG8654, CG13506, CG13562, CG16786, mRpS17, Nop60B, asRNA:bsAS, CG3880, gsb-n, lncRNA:CR45805, miple2, RhoGEF3, lncRNA:CR43334, Glut1, Svil, PAN3, CG14995,
Sqor, CG13300, aay, Or67a, trn, Diap1, asRNA:CR45889, Lmpt, lncRNA:CR45936, Indy, tey, asRNA:CR45943, CG43980, pb, CG10903, PpD3, CG12948, lncRNA:CR46015, Tm1, CG45218, Fas1, PKD, CG7702, asRNA:CR45028, Dys,
Orp8, Synd, SNF4Agamma, C15, lncRNA:CR44032, lncRNA:CR45645, wake, cnc, CG7016, fd96Ca, danr, lncRNA:CR46098, CG5112, Gnpat, Brd8, Cisd2, Dr, Kul, Cad99C, CG7896, Fer1HCH, lncRNA:CR45125, ac, tw, CG43867,
east, bi, Act5C, Sp1, Hsc70-3, lncRNA:CR32660, fw, pdgy, lncRNA:CR44831, Cbs, lncRNA:CR44185, Ets21C, Eno, CG31937, insv, Elba2, Pgk, Duox, drm, odd, Naprt, ft, Trmt6, Ent2, lncRNA:CR44610,
Spn28Dc, Tg, CG32982, salm, CG16824, lncRNA:CR45374, yellow-b, mir-124, lncRNA:CR45919, FBtr0472730_df_nrg, INE-1{}4737, CG42748, koi, Eaf, CG1360, scra, sax, Nop17l, CNT2, Cyp4p1, gem, Hdc, lncRNA:CR45265, CG12896, Fpps,
sha, CG6280, CtsL1, Pgant1, ATPCL, CG8399, GstE11, hts, CG13427, Magi, CG9406, pio, Gale, CG13907, CG34056, CG13921, CG1271, Chd64, dyl, diver{}926, Lcp65Ad, syd, CG13676, Pex2, Idh,
foi, Ube3a, CG7600, Tom, blot, Nedd4, Tsp74F, CG3902, kni, CG7173, CG32447, eg, CG7369, slif, opa, tRNA:Arg-TCG-4-1, CG2663, Dph4, Osi24, Osi2, CRAT, lab, lncRNA:CR44933, gfzf, CG2767,
CG2747, ato, CG31100, FER, knk, Dic1, Elp6, yellow-e2, CG31344, Caf1-55, ss, lncRNA:iab4, Mvl, lbl, Qsox2, Sar1, Hrd3, PTPMT1, Syx18, atl, dysf, tx, CG6330, Ets98B, larp,
Zip99C, mey, CG5273, DAAM, CG4199, ph-d, kirre, yin, CG5921, brk, CG1632, CG12075, CG12056, CG9689, LIMK1, CG6299, CG5004, Hayan, CG14223, CG5001, toc, lncRNA:CR43928, lncRNA:CR45363, Msp300, Fbw5,
CG9147, epsilonCOP, KFase, Tsp, uif, Pvf3, RpS13, lncRNA:CR44415, Fatp1, CG17104, hgo, sala, CG6785, CG17036, CG31729, B4, ics, chif, mtgo, mdy, CG31743, Pax, Lar, fbp, dia,
CG9265, 1360{}1590, lncRNA:CR46450, INE-1{}3216, INE-1{}3218, 1360{}3677, CG9436, Epac, Spn42De, Tsp42Ea, CG30159, lncRNA:CR44446, CG14760, wun, Prosbeta5, dgo, kappaTry, seq, CG17724, Kdm4B, ATP8A, 1360{}5066, Nadk1a, AGO1, CG8547,
conv, Sps1, Ih, kn, hbs, fus, CG42662, Sema2b, Sema2a, CG17290, CG30458, RpL18A, MESR4, Ns2, POSH, grh, INE-1{}2162, wbl, CG34201, Rx, shg, Fkbp14, a, CG11170, px,
jbug, CG9896, Fatp2, CG44253, CG9815, tamo, Mmp1, key, Phk-3, gsb, roo{}1598, emc, sturkopf, Ptp61F, lncRNA:CR44536, MsR2, ago, CG42269, ple, corn, Snmp2, exex, tRNA:Leu-CAG-1-5, tRNA:Leu-CAG-1-6, GstO1,
bol, Dhpr, 412{}962, PGRP-LC, eIF4E1, CG4022, Cpsf5, CG42673, Adi1, CG43245, FoxK, CG12520, tRNA:Pro-AGG-1-7, ImpL1, Tgi, CG13737, D, CG5151, INE-1{}3441, dsx-c73A, CG6479, GNBP1, CG11619, lncRNA:CR32218, CG7668,
Spn77Ba, asRNA:CR43875, CG4074, CG4186, M6, lncRNA:CR45965, asRNA:CR43426, CR33294, TwdlU, asRNA:CR44093, CG2100, CG1236, Rm62, BS{}1230, CG17919, tRNA:Lys-TTT-2-1, Rel, ps, RhoL, CG9427, KP78b, KP78a, CG6791, Su(var)3-7, Ravus,
yrt, kmr, trx, alpha-Man-IIb, Mhcl, tara, modSP, INE-1{}5717, asRNA:PS4, wrd, l(3)05822, CG7675, CG14301, 1360{}5688, CG5835, e, CG4374, SPE, RNaseMRP:RNA, GluProRS, CG13623, ana1, lncRNA:CR45650, Pglym78, CG11882,
Acph-1, PH4alphaMP, Spn100A, ATPsynC, mir-4949, FBtr0309655_df_nrg, FBtr0309656_df_nrg, CG34347, lncRNA:CR45554, CG2003, lncRNA:CR44024, mav, mir-954, FBtr0304451_df_nrg, FBtr0472762_df_nrg, CG13377, mir-3641, FBtr0309629_df_nrg, FBtr0309630_df_nrg, peb, Alms1a, pon, CG3566, Acat1, Nek2,
lncRNA:CR45540, CG43386, Sec16, lncRNA:CR32636, CG33178, Had1, Fur2, if, f, Rip11, CG33939, CG12702, dbr, lncRNA:CR45340, Sam-S, PNUTS, Wdr62, for, Atet, ihog, MME1, CG31908, CG5973, CG7840, CG5885,
CG4598, Cpr31A, lncRNA:CR44875, CYLD, INE-1{}6201, lft, Lip4, lncRNA:CR44180, CG17107, lncRNA:CR46454, nub, lncRNA:CR44726, Eato, CG16890, S{}2327, tRNA:Pro-AGG-1-4, tRNA:Pro-AGG-1-3, CG34165, CG15279, Cul3, 1360{}389, beat-IIIb, Sgt, RpS26, CG10348,
lncRNA:CR44768, CG10570, CG42502, Alp12, CG13085, CG10026, spi, CG43861, CG8679, CG2225, HB{}2269, jockey2{}535, Cr1a{}1992, INE-1{}6136, transib2{}5060, INE-1{}2485, tRNA:Lys-CTT-1-1, tRNA:Arg-ACG-1-1, tRNA:Lys-CTT-1-2, INE-1{}3430, chk, mir-4975, lncRNA:CR43611, CG45092, FBtr0309587_df_nrg,
Tsp42Ef, nec, M7BP, CG12769, Tmem63, Cyp4e1, blo, Gnptab, VhaAC45, Mmp2, luna, shn, Cpr47Eg, CG12384, Sin3A, lncRNA:CR30055, lncRNA:CR43918, mars, CG42808, CG42806, lncRNA:CR45277, asRNA:CR45143, CG8249, Pkc53E, CtsK2,
CG5002, adp, CG5742, lncRNA:CR46234, rib, par-1, Hsl, Cpr57A, Obp57d, CG3502, yellow-d, snoRNA:Psi18S-176, lncRNA:CR44805, eIF6, asRNA:CR45928, Sox14, EbpIII, ocm, Dll, CG30427, emp, CG3829, mthl10, Hipk, lncRNA:CR46249,
CG13901, CG13887, CG1927, CG15822, CG12016, kst, Ctl1, Hexo1, CG15024, lncRNA:CR43882, lama, asRNA:CR46005, lncRNA:CR45421, CG7492, asRNA:CR45868, lncRNA:CR44542, lncRNA:CR45158, app, mirr, CG10984, tRNA:Val-AAC-2-3, nuf, lncRNA:CR46032, RecQ5, jockey{}1013,
Nrt, fbl, lncRNA:CR45432, asRNA:CR45952, Aef1, lncRNA:CR45237, nrm, asRNA:CR45182, abs, 5-HT2A, INE-1{}4438, sisRNA:CR46358, dpr16, PEK, MTA1-like, Sec23, INE-1{}5685, asRNA:CR45908, MAGE, alpha-Est10, dsx, tex, mir-4918, FBtr0309673_df_nrg, tRNA:Tyr-GTA-1-5,
tRNA:Tyr-GTA-1-4, ich, CAHbeta, GstZ2, CG9399, CG12814, lncRNA:CR31386, Dm88{}lncRNA:alphagamma-element:CR32865[1311], invader1{}1658, CG10126, CtBP, CG8031, mRpS21, Npc2b, Ccm3, CG6136, IKKbeta, CG5013, lncRNA:CR45212, lncRNA:CR43617, Keap1, tRNA:Pro-TGG-1-4, tRNA:Ala-AGC-2-7, INE-1{}4732, alt,
fray, CG7694, Xrp1, Mpc1, gukh, CG6040, Ppcs, CG5555, myd, CG6231, mir-9373, FBtr0445472_df_nrg, FBtr0445473_df_nrg, tRNA:Ala-AGC-2-11, lncRNA:CR43452, Syp, CG7080, wge, CG13841, hh, Rab7, Epp, CG13606, REPTOR, Saysd1,
jigr1, E(spl)m3-HLH, CG14253, CG11842, CG2310, neo, ttk, pan, INE-1{}4679, INE-1{}4682, INE-1{}5508, CG11417, CG12773, CG2841, CG32795, CG3588, cib, CG3626, mir-982, mir-303, FBtr0304271_df_nrg, FBtr0304529_df_nrg, FBtr0472740_df_nrg, FBtr0472795_df_nrg, CG44774,
Tre1, Shmt, Mipp2, Nep1, CG1677, CG2059, lncRNA:CR45533, sn, fs(1)h, sdt, CG10555, CR15345, CG33181, Moe, CG9691, Cht6, l(1)G0289, PPP4R2r, Hmr, CG2124, Myo10A, Sk1, pot, MFS10, REG,
GstT4, CG9512, RpS19a, CG10598, Srx, psh, Peritrophin-A, spen, asRNA:CR46263, Nle, Sf3b1, ds, CG3119, Cpr23B, lncRNA:CR45450, morgue, Elp3, tank, mxt, CG11927, stai, Cpr, Atac1, Hmgcl, Ndae1,
Wnt4, lncRNA:CR45304, CG6739, CG43394, PAPLA1, AlaRS, C1GalTA, CG31710, Bka, snoRNA:Me18S-A1576, snoRNA:Me18S-G1620, Uhg2, RluA-1, CG18302, CG7299, Ge-1, ab, CG6614, JhI-21, RpL7-like, CG34164, CG43051, snoRNA:CG43051-a, Sirt1, DnaJ-H,
CG16813, CG9008, tRNA:Gly-GCC-1-4, tRNA:Gly-GCC-1-5, tRNA:Gly-GCC-1-6, PRL-1, ChLD3, CLIP-190, grnd, barr, lok, RtGEF, 1360{}4718, vari, CG42238, INE-1{}2236, INE-1{}2243, lncRNA:CR43927, CG40006, BckdhB, CG41520, stw, 1360{}3623, Src42A, tRNA:Asn-GTT-1-3,
tRNA:Asn-GTT-1-2, tRNA:Asn-GTT-1-1, tRNA:Asn-GTT-1-6, lncRNA:CR44161, INE-1{}3009, INE-1{}3036, lncRNA:CR44444, CG30379, CG30380, Cul4, udd, LRP1, CG44439, CG8635, l(2)k10201, Non1, hebe, CG1663, egr, Spn47C, CG8839, fra, Cyp301a1, lncRNA:CR45266, lncRNA:CR44365,
shot, CG13016, CG13018, Achl, Cpr51A, sli, veil, CG4853, jockey{}1630, Pepck1, CG45087, GEFmeso, CG11961, Obp56a, CG44569, lncRNA:CR44570, lncRNA:CR44571, CG16799, Treh, Xbp1, mei-S332, Vrp1, NtR, GM130, CG34445,
CG13538, Rap2l, Fatp3, mir-4985, FBtr0309661_df_nrg, FBtr0309662_df_nrg, CG3894, CG12848, Lcp9, CG3594, NKAIN, RpL41, CG34038, Gk1, CG13876, INE-1{}3917, mth, Ptpmeg, trh, lncRNA:CR45378, CG13894, CG9119, CG13928, Oseg4, SCOT,
mv, Cyp4d20, Mrtf, Asciz, CG32280, Scsalpha1, CG1273, frm, CG10147, melt, Cln7, CG8563, CG8492, ldbr, orb2, pix, Ae2, mRpL2, CG43993, ND-SGDH, RhoGAP68F, thoc6, caup, CG17672, lncRNA:CR45172,
ome, Cep135, CG7272, Pgant8, Pka-C3, CG17027, Agpat4, l(3)73Ah, asRNA:CR45895, Lasp, CG43954, CG13731, lncRNA:CR45938, snoRNA:Psi28S-2566, pip, CG42674, Ide, RhoBTB, lncRNA:CR45973, INE-1{}5372, lncRNA:CR44684, chb, ebd2, Jhbp6, mir-958,
lncRNA:CR43270, FBtr0304338_df_nrg, FBtr0472768_df_nrg, CG11241, asRNA:CR45163, INE-1{}2626, l(3)80Fj, Gfat1, CG14647, CG14657, Cerk, alphaTub84D, Prat, Elovl7, mtg, CG45263, CG8036, p, pum, GstZ1, CG8176, Kdm3, jumu, CG6465, PGRP-LB,
CG10898, GstD11, CG5196, grsm, Spc25, yellow-f2, CG7488, Droj2, su(Hw), ea, AdamTS-A, CG10311, Cad89D, lncRNA:CR45750, lncRNA:iab8, Patr-1, TwdlW, sds22, Brf, Edg91, CG14304, CG14282, subdued, CG5191, CG17272,
CG5810, Idh3b, CG5382, pinta, CG7054, CG6937, CG33107, loco, CG13622, tnc, CG31103, Kdsr, CG11858, asRNA:CR46099, CG31102, CG31436, LpR1, Tsp96F, TwdlM, TwdlN, mrt, btz, ALiX, Doa, CG15515,
cindr, INE-1{}4844, INE-1{}5940, INE-1{}1978, INE-1{}3309, INE-1{}5464, Coa8, CG14050, Zw10, Klp3A, sgg, lncRNA:CR34335, Tlk, snf, Cdk7, CanB, ND-ASHI, Fum1, Sxl, fz4, CBP, Gclc, CAH3, RpS28b, Ptpmeg2,
CG2889, nocte, Spase25, Rab40, CG15717, CG32638, sncRNA:204, CG11158, CG9514, CG9095, tay, AnxB11, CrebB, Wnt5, CG43759, INE-1{}5594, Pfrx, Ranbp21, CG11601, asRNA:CR46262, Plc21C, RpLP1, CG13690, Ipk2, cold,
haf, F{}287, tRNA:Gln-CTG-2-5, Glyp, mio, CG15386, CG42371, dpp, tRNA:Tyr-GTA-1-3, NTPase, lilli, Hydr2, tRNA:Ser-AGA-2-4, CR44003, CG3285, bark, slp2, lncRNA:CR44983, tRNA:Trp-CCA-2-1, ine, betaggt-I, mRpL24, l(2)05714, mRpL28, S2{}309,
Pgant5, CG9107, nrv2, HMS-Beagle{}318, Gart, CG4496, mEFG1, CG5149, CG5160, Tep3, CG14535, Snx6, CG13097, PIG-U, Sema1a, tRNA:Asp-GTC-1-5, CG31883, CG4592, CG4658, CG5846, bib, lncRNA:CR13130, ova, me31B, CG5390,
Sps2, Rab6, CG9932, spel1, roo{}371, TfIIS, CycE, CG13258, lncRNA:CR44899, INE-1{}2876, CG4440, Idgf3, lncRNA:CR44151, INE-1{}3318, CG31808, Cyt-c-d, VhaSFD, CG17928, CG5758, CG17325, CG42305, Ugt36D1, CG17597, ssp3, RanGAP,
pr, INE-1{}4063, lncRNA:CR43606, INE-1{}5260, Rt1c{}5288, CheB38c, CG9257, l(2)05287, INE-1{}5392, Cr1a{}6033, INE-1{}6125, Slmap, jockey2{}2281, Debcl, Cyp6a2, Spn43Ab, pwn, CG43341, CG30495, sisRNA:4, sisRNA:CR46360, lncRNA:CR44276, CG2121, sns, lin,
flz, CG8172, Rab32, Pkn, INE-1{}3591, asRNA:CR45281, CG1441, Prx6c, stan, wde, Cpr47Eb, tou, ERp60, lncRNA:CR44306, 128up, CG43191, Drep1, CG8854, Cam, CG13154, Lac, CG4676, LamC, CG12868, CG10209,
Trpm, Stacl, CG30472, Flo1, CG30466, CG15706, Tsf3, JhI-26, CG30099, Hmgs, Lst, Cdk4, CG5065, CG15615, mir-8, FBtr0304405_df_nrg, FBtr0472709_df_nrg, Ugt37C1, lncRNA:CR44466, CG30460, lncRNA:CR45997, Vajk4, UQCR-6.4, CG42239, CG5756,
fj, Pepck2, edl, CG15080, CalpA, CG7744, tRNA:His-GTG-1-5, Ate1, CG13443, CG10433, CG11269, CG10344, ppk12, Cdk9, bonsai, CG43325, CG43326, yellow-d2, Eglp4, retn, St1, CG30183, Alg3, egl, sona,
lncRNA:CR44814, lncRNA:CR44810, Letm1, CG11414, TyrRS-m, CG3589, pain, lncRNA:CR45400, CG34454, fwd, klar, mir-ban, FBtr0304469_df_nrg, FBtr0472739_df_nrg, lncRNA:CR43785, bab2, CG12091, pns, Tmep, Vta1, CG7970, Elp5, CG1275, msn, Larp4B,
PIG-B, CG32263, Rdh, Eip63F-1, CG14984, CG11594, Faa, lncRNA:CR44709, CG13720, CG11353, CG11357, CG13705, Dhrs4, shep, Msr-110, Cralbp, SP1173, Cdc27, tRNA:Leu-CAG-1-7, Cpsf6, GstO3, GNBP3, Srp68, CG13314, CG5068,
Galk, Klp67A, CG4452, CG3437, CG3552, ATPsynB, CG6749, mir-4986, FBtr0309646_df_nrg, FBtr0309647_df_nrg, NijA, lncRNA:CR46231, CG6216, Ir68a, Sugb, Pldn, CG14135, lncRNA:CR43994, nst, CG14105, CG32137, CG7906, mnd, CG15715, CG13059,
aos, CG11905, Cpr73D, Fit2, CG7724, Gorab, CG7408, roo{}1034, CG9449, lncRNA:CR45916, lncRNA:CR45433, S{}1056, Rt1b{}5272, lncRNA:CR44679, CG7365, Su(var)3-3, gogo, CG5618, CG3618, Pka-R1, Tirant{}1073, CG33284, Eip78C, CG11309, CG7632,
Alp1, INE-1{}2163, INE-1{}2164, SPoCk, INE-1{}2697, jockey{}2690, jockey2{}3298, UQCR-11, CG41099, INE-1{}3016, DhpD, lncRNA:CR44317, CG14664, Rab23, plx, Osi7, Osi17, lncRNA:CR45901, Scr, alphaTub84B, Tailor, CG2641, CG3223, CG11052, hyx,
CG8420, Mcm5, Art1, CG42394, Ugt302C1, cu, lncRNA:cherub, CG10005, ATP8B, lncRNA:CR45582, svp, CG17738, Vha55, Snx3, PK2-R2, omd, lncRNA:CR43641, Afti, CG7987, CG44094, INE-1{}4040, Meltrin, INE-1{}4043, jvl, smp-30,
CG14855, btsz, CG6966, SerRS-m, lncRNA:CR45911, CG45207, Zip89B, kuk, cysu, Sgs5bis, sll, tRNA:Ala-AGC-2-5, tRNA:Pro-TGG-1-3, tRNA:Ala-AGC-2-9, CG7655, tRNA:Pro-TGG-1-5, CstF64, CG31224, FBgn0259704, FBgn0259705, CG5793, slmb, lncRNA:Hsromega, E2f1, asRNA:CR46055
